Myoglobinuria
Homo sapiens, Harmonizome dataset CTD Gene-Disease Associations

Presence of myoglobin in the urine. (Human Phenotype Ontology, HP_0002913)

Link: http://ctdbase.org/detail.go?type=disease&acc=MESH:D009212
Set type: disease
Association: gene-disease associations by manual literature curation
Measurement: association by literature curation

Genes (51):
- LDHA (lactate dehydrogenase A)
- IFNG (interferon gamma)
- CYP3A4 (cytochrome P450 family 3 subfamily A member 4)
- TNF (tumor necrosis factor)
- FOS (Fos proto-oncogene, AP-1 transcription factor subunit)
- ABCB1 (ATP binding cassette subfamily B member 1)
- DRD2 (dopamine receptor D2)
- CYP2D6 (cytochrome P450 family 2 subfamily D member 6 (gene/pseudogene))
- JUN (Jun proto-oncogene, AP-1 transcription factor subunit)
- CTNNB1 (catenin beta 1)
- BAX (BCL2 associated X, apoptosis regulator)
- CDK5 (cyclin dependent kinase 5)
- S100A9 (S100 calcium binding protein A9)
- KCNH2 (potassium voltage-gated channel subfamily H member 2)
- FASN (fatty acid synthase)
- PPARG (peroxisome proliferator activated receptor gamma)
- IL1B (interleukin 1 beta)
- SREBF2 (sterol regulatory element binding transcription factor 2)
- DRD1 (dopamine receptor D1)
- CAT (catalase)
- BDNF (brain derived neurotrophic factor)
- INS (insulin)
- AKT1 (AKT serine/threonine kinase 1)
- BCL2 (BCL2 apoptosis regulator)
- TGFB1 (transforming growth factor beta 1)
- DUSP1 (dual specificity phosphatase 1)
- MAPK1 (mitogen-activated protein kinase 1)
- TP53 (tumor protein p53)
- CASP3 (caspase 3)
- CCND1 (cyclin D1)
- ABCB11 (ATP binding cassette subfamily B member 11)
- NPY (neuropeptide Y)
- POMC (proopiomelanocortin)
- GSK3B (glycogen synthase kinase 3 beta)
- CXCL1 (C-X-C motif chemokine ligand 1)
- LEP (leptin)
- IL10 (interleukin 10)
- HTR2C (5-hydroxytryptamine receptor 2C)
- MAPK3 (mitogen-activated protein kinase 3)
- NFKBIA (NFKB inhibitor alpha)
- IL6 (interleukin 6)
- JUNB (JunB proto-oncogene, AP-1 transcription factor subunit)
- EGR1 (early growth response 1)
- FAS (Fas cell surface death receptor)
- HMOX1 (heme oxygenase 1)
- DRD3 (dopamine receptor D3)
- SREBF1 (sterol regulatory element binding transcription factor 1)
- FOSB (FosB proto-oncogene, AP-1 transcription factor subunit)
- NR0B2 (nuclear receptor subfamily 0 group B member 2)
- MAP2K5 (mitogen-activated protein kinase kinase 5)
- PRL (prolactin)
